Organism: Canis lupus familiaris
Source: Gene Ontology annotations
Aspect: molecular function
Evidence codes: IBA biological aspect of ancestor; IEA electronic annotation

Genes annotated directly (1):
- CALCRL: enables, IBA; IEA

GO term: adrenomedullin receptor activity
Combining with adrenomedullin to initiate a change in cell activity.
Identifier: GO:0001605
Parent terms: is a calcitonin family receptor activity
